Disease: Pneumonia due to Klebsiella pneumoniae
Species: Homo sapiens
Database: DisGeNET, all sources
UMLS: C0519030
Class: Disease or Syndrome

Score below 0.1, mostly text-mined (16):
- CD44 (CD44 molecule (IN blood group))
- CRP (C-reactive protein)
- GPX1 (glutathione peroxidase 1)
- IL17A (interleukin 17A)
- MBL2 (mannose binding lectin 2)
- PLAT (plasminogen activator, tissue type)
- MAPK8 (mitogen-activated protein kinase 8)
- S100A8 (S100 calcium binding protein A8)
- ABCC8 (ATP binding cassette subfamily C member 8)
- UBAC1 (UBA domain containing 1)
- GADD45G (growth arrest and DNA damage inducible gamma)
- CRIPTOP6 (CRIPTO pseudogene 6)
- SIRT3 (sirtuin 3)
- CADM1 (cell adhesion molecule 1)
- MBL3P (mannose-binding lectin family member 3, pseudogene)
- ABCC11 (ATP binding cassette subfamily C member 11)
